# Sparse bone trabeculae

Organism: Homo sapiens
Source: Human Phenotype Ontology gene annotations

Genes with this phenotype in their diseases (5):
- CLCN5 (Cl-/H+ antiporter 5): X-linked recessive hypophosphatemic rickets (OMIM:300554); Dent disease type 1 (OMIM:300009)
- CYP27B1 (cytochrome P450 family 27 subfamily B member 1): vitamin D-dependent rickets, type 1A (OMIM:264700); Hypocalcemic vitamin D-dependent rickets (ORPHA:289157, very frequent)
- VDR (vitamin D receptor): vitamin D-dependent rickets, type 2A (OMIM:277440)
- CYP2R1 (cytochrome P450 family 2 subfamily R member 1): vitamin D hydroxylation-deficient rickets, type 1B (OMIM:600081); Hypocalcemic vitamin D-dependent rickets (ORPHA:289157, very frequent)
- SLC34A3 (solute carrier family 34 member 3): hereditary hypophosphatemic rickets with hypercalciuria (OMIM:241530)

Identifier: HP:0002752
Parent terms: is a Abnormal trabecular bone morphology
